L2 larva Ce (part 1 of 2)
Caenorhabditis elegans, WormBase development annotations

The second stage larva. At 25 Centigrade, it ranges 25.5-32.5 hours after fertilization, 11.5-18.5 hours after hatch.

Identifier: WBls:0000027
Parent terms: is a L2; part of larva Ce

Genes expressed at this stage (975):
- 21ur-1: WBPaper00031962
- aap-1 (SH2 domain-containing protein): WBPaper00005614
- abce-1: WBPaper00024370
- abf-1: WBPaper00005130
- abf-2: WBPaper00005130
- abl-1: WBPaper00024301
- acdh-1: WBPaper00051524
- ace-2: WBPaper00006040
- ace-3: WBPaper00006040
- acn-1: WBPaper00006295; WBPaper00026763
- aco-1: WBPaper00005281; WBPaper00005703
- acr-2 (Acetylcholine receptor subunit beta-type acr-2): WBPaper00035548; WBPaper00037700
- acr-23: WBPaper00044071
- acr-5: WBPaper00003757
- acs-3: WBPaper00037667
- act-1: WBPaper00006218; WBPaper00035977
- act-2: WBPaper00027028
- act-4: WBPaper00001850
- act-5 (Actin): WBPaper00025171
- adbp-1: WBPaper00032169
- adr-1: WBPaper00005596
- adt-2: WBPaper00038069
- aex-3: WBPaper00026926
- aex-4: WBPaper00032261
- agr-1: WBPaper00030960
- ahr-1: WBPaper00013450
- aipl-1: WBPaper00038403
- alg-1: WBPaper00034755; WBPaper00040911
- alg-2: WBPaper00040911
- alg-5: WBPaper00051404; WBPaper00065028
- alkb-8: WBPaper00055476
- alp-1: WBPaper00026945; WBPaper00032968
- alr-1 (Homeobox ARX homolog alr-1): WBPaper00025052; WBPaper00029055; WBPaper00037946; 1 more
- aman-2: WBPaper00027768
- anc-1: WBPaper00005468
- ant-1.1: WBPaper00031899; WBPaper00033159
- ant-1.2: WBPaper00031899
- ant-1.3: WBPaper00031899
- apl-1: WBPaper00000873; WBPaper00005281; WBPaper00029072
- app-1: WBPaper00004924
- apx-1: WBPaper00034675
- aqp-8: WBPaper00030881
- arf-1: WBPaper00024631
- arf-5: WBPaper00024631
- arf-6: WBPaper00024631
- arg-1: WBPaper00034675
- ari-1.1: WBPaper00027075
- asah-2: WBPaper00005230
- asb-2: WBPaper00028999
- asfl-1 (putative histone chaperone asf-1-like protein): WBPaper00032922
- asp-1: WBPaper00004299
- ast-1 (Transcription factor ast-1): WBPaper00027206; WBPaper00029055
- atg-13: WBPaper00005281; WBPaper00033109
- atx-3: WBPaper00029047
- B0507.1: WBPaper00033118
- bam-2: WBPaper00006123
- bar-1: WBPaper00003200; WBPaper00024331; WBPaper00045644
- bca-1: WBPaper00035283
- bca-2: WBPaper00035283
- bcmo-1: WBPaper00034663
- bec-1: WBPaper00026705
- bed-3: WBPaper00053777
- bir-1: WBPaper00005345
- bli-3: WBPaper00004841
- bli-5: WBPaper00027125
- blmp-1: WBPaper00029055; WBPaper00049732
- bre-1: WBPaper00027362
- bro-1: WBPaper00030954; WBPaper00031355
- bus-12: WBPaper00037686
- bus-2: WBPaper00037686
- bus-4 (N-acetylgalactosaminide beta-1,3-galactosyltransferase): WBPaper00037686
- C09D4.1: WBPaper00025169
- C38H2.2: WBPaper00027670
- cacn-1: WBPaper00035978
- cah-1: WBPaper00037599
- cah-2: WBPaper00037599
- cah-3 (Putative carbonic anhydrase 3): WBPaper00037599
- cah-4: WBPaper00035094; WBPaper00037599
- cah-5: WBPaper00037599; WBPaper00038260
- cah-6 (Carbonic anhydrase): WBPaper00037599; WBPaper00038260
- calu-1: WBPaper00065201
- cam-1: WBPaper00003851
- cas-1: WBPaper00041203
- casy-1: WBPaper00031647
- catp-5: WBPaper00035239
- catp-6: WBPaper00053837
- catp-7: WBPaper00053837
- cav-1: WBPaper00030848
- cbp-1: WBPaper00045253
- cbs-1: WBPaper00040626
- ccf-1: WBPaper00026675
- ccpp-1: WBPaper00040278
- cct-1: WBPaper00002985
- cdc-48.1: WBPaper00027630
- cdc-48.2: WBPaper00027630
- cdd-1: WBPaper00005385
- cdd-2: WBPaper00005385
- cdh-4: WBPaper00031584
- cdl-1: WBPaper00005142
- cdr-1: WBPaper00005560
- cdt-1: WBPaper00062527
- ced-10: WBPaper00029000
- ced-3: WBPaper00029147
- ceh-10: WBPaper00001346; WBPaper00029055
- ceh-13: WBPaper00003508; WBPaper00029055; WBPaper00032330
- ceh-14: WBPaper00029055; WBPaper00037946
- ceh-16: WBPaper00027076; WBPaper00034732
- ceh-2: WBPaper00005973; WBPaper00029055
- ceh-22: WBPaper00002011; WBPaper00027082
- ceh-28: WBPaper00029055; WBPaper00031358
- ceh-30: WBPaper00031298; WBPaper00031299
- ceh-34: WBPaper00029055; WBPaper00033137
- ceh-36: WBPaper00006146; WBPaper00029055
- ceh-37: WBPaper00006146; WBPaper00029055
- ceh-38 (Homeobox protein ceh-38;One cut domain family member): WBPaper00003098; WBPaper00029055
- ceh-6: WBPaper00004617; WBPaper00029055
- cep-1: WBPaper00031605
- cest-17: WBPaper00024505
- cfi-1: WBPaper00005226
- cgh-1: WBPaper00004905
- cgr-1: WBPaper00026855
- chat-1: WBPaper00037899
- che-7: WBPaper00034741
- chk-2: WBPaper00004454
- chn-1: WBPaper00006537; WBPaper00024334
- cho-1: WBPaper00030822
- cht-1: WBPaper00005166
- chup-1 (Cholesterol uptake protein 1): WBPaper00040950
- cid-1: WBPaper00027660
- cki-1: WBPaper00003201; WBPaper00006027
- cki-2: WBPaper00034720
- cle-1: WBPaper00004615
- clec-38: WBPaper00031828
- clec-60 (VWFA domain-containing protein): WBPaper00027722
- clh-4 (Chloride channel protein): WBPaper00003797
- clk-1: WBPaper00006240
- clk-2: WBPaper00004941
- cln-3.1 (Battenin): WBPaper00027030
- cnb-1: WBPaper00005483; WBPaper00024454
- cng-1: WBPaper00025017
- cng-3: WBPaper00024571
- cnp-2: WBPaper00031989
- cnp-3: WBPaper00031862
- cnx-1: WBPaper00026928; WBPaper00056441
- cof-2: WBPaper00024680
- cog-1 (Homeobox domain-containing protein): WBPaper00041778
- coh-1: WBPaper00005937
- col-12: WBPaper00002512
- col-121: WBPaper00024920
- col-14: WBPaper00002512
- col-2: WBPaper00000746
- col-36: WBPaper00001905
- col-40: WBPaper00001905
- col-41: WBPaper00053906
- col-54: WBPaper00053906
- col-99 (Cuticle collagen 99;Putative cuticle collagen 99): WBPaper00049004
- coq-8: WBPaper00027036
- cpi-2: WBPaper00024997; WBPaper00027761
- cpin-1: WBPaper00024997
- cpl-1: WBPaper00005099; WBPaper00027761
- cpna-2
- cpr-1: WBPaper00003232; WBPaper00003671
- cpz-1: WBPaper00004821; WBPaper00006379; WBPaper00027761
- crml-1: WBPaper00032941
- crn-1: WBPaper00005978
- crt-1: WBPaper00004858; WBPaper00004880
- csb-1: WBPaper00005346
- csk-1: WBPaper00032904
- csp-3: WBPaper00032164
- csq-1: WBPaper00004468
- csr-1: WBPaper00035270
- cul-2 (Cullin-2): WBPaper00003829
- cul-4: WBPaper00005912
- cul-5: WBPaper00028947
- cuti-1: WBPaper00033062
- cwn-1: WBPaper00001743; WBPaper00027140; WBPaper00028436
- cwn-2: WBPaper00001743; WBPaper00028436; WBPaper00035405
- cyb-1 (G2/mitotic-specific cyclin-B1): WBPaper00035305
- cyb-3: WBPaper00035305
- cye-1: WBPaper00005708
- cyn-16: WBPaper00005232
- cyn-4: WBPaper00024263
- cyn-5: WBPaper00005482
- cyn-6: WBPaper00005482
- cyn-8: WBPaper00003528
- cyp-35A3: WBPaper00029387
- cysl-1: WBPaper00040881
- daao-1: WBPaper00040844
- dab-1: WBPaper00006219
- daf-12: WBPaper00004422; WBPaper00024654
- daf-16: WBPaper00027062; WBPaper00027076; WBPaper00029055
- daf-18: WBPaper00026795; WBPaper00027108; WBPaper00041458
- daf-19: WBPaper00003977; WBPaper00029055; WBPaper00037652
- daf-2: WBPaper00040492; WBPaper00059335
- daf-22: WBPaper00032517
- daf-28 (uncharacterized protein): WBPaper00005807
- daf-31: WBPaper00045886
- daf-36: WBPaper00027186
- daf-37: WBPaper00041157
- daf-4: WBPaper00024510
- daf-6: WBPaper00025237
- daf-7: WBPaper00002600
- daf-8: WBPaper00035610
- daf-9 (3-ketosteroid oxygenase;Cytochrome P450): WBPaper00005054; WBPaper00005086; WBPaper00006519
- dat-1 (Sodium-dependent dopamine transporter): WBPaper00031346
- daz-1 (DAZ protein 1): WBPaper00003942; WBPaper00004290; WBPaper00024625
- dbl-1: WBPaper00003401; WBPaper00003454
- dcs-1: WBPaper00006128
- ddo-1: WBPaper00040844
- ddo-2: WBPaper00040844
- ddo-3: WBPaper00055548
- deg-3: WBPaper00002167
- del-1: WBPaper00003757; WBPaper00050214; WBPaper00051453
- dgn-1: WBPaper00027321
- dhp-1: WBPaper00004552
- dhp-2: WBPaper00004552
- dhs-21: WBPaper00005281; WBPaper00038308
- dhs-23: WBPaper00029387
- die-1: WBPaper00004781; WBPaper00029055; WBPaper00041778
- dif-1: WBPaper00002188
- dig-1: WBPaper00028377
- dim-1: WBPaper00005804
- din-1: WBPaper00005281; WBPaper00024451
- div-1: WBPaper00054520
- dkf-1 (Serine/threonine-protein kinase dkf-1): WBPaper00027322
- dkf-2: WBPaper00035080
- dma-1: WBPaper00040470
- dmd-3: WBPaper00066894
- dop-1: WBPaper00006180
- dop-2: WBPaper00006180
- dpy-11: WBPaper00005177
- dpy-13: WBPaper00002512
- dpy-22: WBPaper00005281; WBPaper00025050
- dpy-27: WBPaper00002061
- dpy-31: WBPaper00024637
- dpy-5: WBPaper00027361
- dpy-7: WBPaper00002512; WBPaper00002736; WBPaper00005815; 1 more
- dre-1: WBPaper00029151
- drh-3 (Helicase ATP-binding domain-containing protein): WBPaper00031021; WBPaper00035270
- drr-2: WBPaper00036246
- dsc-4: WBPaper00006232
- dsh-1: WBPaper00041941
- dss-1: WBPaper00031869
- dyb-1: WBPaper00004614
- dyf-11: WBPaper00031375
- dyf-6: WBPaper00027360
- dyn-1: WBPaper00002892; WBPaper00027659
- eaf-1: WBPaper00040146
- eak-7: WBPaper00036472
- eat-20: WBPaper00003907
- ect-2: WBPaper00026774
- eff-1: WBPaper00005122; WBPaper00025022
- efl-3: WBPaper00038399
- efn-4: WBPaper00005631
- egl-13: WBPaper00029055; WBPaper00042262
- egl-15: WBPaper00005281; WBPaper00013448; WBPaper00024207; 1 more
- egl-18: WBPaper00005609; WBPaper00006429; WBPaper00029055; 1 more
- egl-20: WBPaper00027140; WBPaper00028436
- egl-27: WBPaper00003578
- egl-30: WBPaper00006314
- egl-4 (cGMP-dependent protein kinase;cGMP-dependent protein kinase egl-4): WBPaper00004562; WBPaper00005774
- egl-46: WBPaper00045993
- egl-5: WBPaper00001767; WBPaper00003426; WBPaper00029055
- egl-9: WBPaper00056812
- ego-1: WBPaper00035270
- ekl-1 (Tudor domain-containing protein): WBPaper00035270
- ell-1: WBPaper00040146
- elo-2: WBPaper00005728
- elp-1: WBPaper00032363
- elt-1: WBPaper00053295
- elt-2: WBPaper00003129; WBPaper00029055
- elt-3: WBPaper00003515; WBPaper00029055
- elt-4: WBPaper00006178
- emb-9: WBPaper00002813
- ent-1: WBPaper00024337
- ent-2: WBPaper00024337
- enu-3.1: WBPaper00038105
- eor-1: WBPaper00024373
- eor-2: WBPaper00024373
- epg-8 (MRG domain-containing protein): WBPaper00037833
- epi-1: WBPaper00006014; WBPaper00027758
- eps-8: WBPaper00024614; WBPaper00032244
- erm-1: WBPaper00024233
- ets-4: WBPaper00029055; WBPaper00037624
- ets-5: WBPaper00004512; WBPaper00029055
- evl-20: WBPaper00005256
- exc-5: WBPaper00005032
- exoc-7: WBPaper00040841
- F53F1.4: WBPaper00056939
- far-7: WBPaper00005754; WBPaper00035306
- fasn-1: WBPaper00038364
- fat-3: WBPaper00005757
- fat-5: WBPaper00027749
- fat-6 (Delta(9)-fatty-acid desaturase fat-6): WBPaper00027749
- fat-7: WBPaper00027749
- fax-1: WBPaper00026828; WBPaper00029055
- fbf-1: WBPaper00005265
- fbl-1: WBPaper00024610; WBPaper00026765
- feh-1: WBPaper00005169
- fem-1: WBPaper00002504
- fem-3: WBPaper00001053
- fhod-1: WBPaper00041258
- fkb-3: WBPaper00029155
- fkb-4: WBPaper00029155
- fkb-5: WBPaper00029155
- fkb-6: WBPaper00030836
- fkh-6: WBPaper00006485
- fkh-7: WBPaper00005730; WBPaper00042262
- fkh-9: WBPaper00005730; WBPaper00042262
- flcn-1: WBPaper00042236
- flh-2: WBPaper00032187
- fli-1: WBPaper00030927; WBPaper00031889
- fln-2: WBPaper00039984
- flp-18: WBPaper00051453
- flr-1: WBPaper00003219
- flr-4: WBPaper00025117
- fmi-1: WBPaper00037648; WBPaper00041941
- fog-1: WBPaper00029090
- fox-1: WBPaper00003390
- fozi-1: WBPaper00028855
- fre-1 (NADPH-dependent diflavin oxidoreductase 1): WBPaper00006128
- frk-1: WBPaper00048523
- frm-1: WBPaper00038274
- ftn-1: WBPaper00031227
- ftn-2: WBPaper00031227
- ftt-2: WBPaper00002793
- fut-1: WBPaper00029194
- fut-2: WBPaper00005523
- gad-1 (Gastrulation defective protein 1): WBPaper00003128
- gap-3: WBPaper00032198
- gar-3: WBPaper00006062
- gck-3: WBPaper00036434
- gcs-1: WBPaper00006024
- gei-8: WBPaper00042128
- gem-1: WBPaper00005281; WBPaper00032439
- gem-4 (Nicotinic receptor-associated protein 1): WBPaper00006177
- ger-1: WBPaper00027362; WBPaper00029055
- ges-1: WBPaper00001695; WBPaper00002234
- gfi-3: WBPaper00037671
- gld-1: WBPaper00002610
- glf-1 (Amine oxidase domain-containing protein): WBPaper00035194
- glo-1: WBPaper00025094
- glp-1: WBPaper00001180; WBPaper00001941
- glt-1: WBPaper00030901
- glt-3: WBPaper00030901
- glt-7: WBPaper00030901
- gly-12: WBPaper00003352
- gly-13: WBPaper00003352
- gly-14 (Alpha-1,3-mannosyl-glycoprotein 2-beta-N-acetylglucosaminyltransferase): WBPaper00003352
- gly-15: WBPaper00005030
- gly-19: WBPaper00005030
- gly-2: WBPaper00005377
- gmd-2: WBPaper00027362
- gob-1 (Trehalose-phosphatase): WBPaper00026837
- gon-14 (HAT C-terminal dimerization domain-containing protein): WBPaper00026963
- gos-28: WBPaper00034768
- gpa-12: WBPaper00006266
- gpa-3: WBPaper00002707
- gpb-1: WBPaper00002525
- gpd-1 (Glyceraldehyde-3-phosphate dehydrogenase 1): WBPaper00001143
- gpd-3: WBPaper00001143; WBPaper00027758
- gpd-4: WBPaper00001143
- gpla-1 (Bursicon): WBPaper00035174
- grh-1: WBPaper00006017
- grk-2: WBPaper00013467
- gro-1: WBPaper00004884
- gsa-1: WBPaper00002824
- gsp-2: WBPaper00005980
- gsp-4: WBPaper00005831
- gsr-1: WBPaper00042271
- gst-4: WBPaper00005888
- gstk-1: WBPaper00035091
- gstk-2: WBPaper00035091
- gsto-1: WBPaper00031042
- gtr-1: WBPaper00042213
- gvd-1 (Mediator of RNA polymerase II transcription subunit 21): WBPaper00066528
- ham-2: WBPaper00003422
- hbl-1: WBPaper00003392; WBPaper00005909; WBPaper00029055; 1 more
- hcf-1: WBPaper00032232
- hda-1: WBPaper00005214
- henn-1: WBPaper00041020; WBPaper00041329
- hgrs-1: WBPaper00026641
- hil-1: WBPaper00005366
- him-4: WBPaper00002319; WBPaper00061299
- his-71: WBPaper00028342
- his-72: WBPaper00028342
- hlh-10: WBPaper00004937
- hlh-12: WBPaper00030804
- hlh-13: WBPaper00045920; WBPaper00045923
- hlh-17: WBPaper00026651; WBPaper00031917
- hlh-2 (Helix-loop-helix protein hlh-2): WBPaper00002826; WBPaper00039950
- hlh-28: WBPaper00029063
- hlh-29: WBPaper00029063
- hlh-8: WBPaper00003174
- hmg-1.2: WBPaper00003453
- hmr-1: WBPaper00005031
- hpl-2: WBPaper00005176
- hrg-1: WBPaper00031703; WBPaper00037674
- hrg-3: WBPaper00038456
- hrg-4 (Heme transporter hrg-4): WBPaper00036738
- hrpr-1: WBPaper00024309
- hse-5: WBPaper00006471
- hsf-1: WBPaper00040870; WBPaper00050199
- hsp-16.20: WBPaper00005740
- hsp-16.21: WBPaper00005740
- hsp-4: WBPaper00027660
- hsp-43: WBPaper00004245
- hsp-6: WBPaper00024269
- hsp-90: WBPaper00006057; WBPaper00024680
- hst-2: WBPaper00006471; WBPaper00024916
- hst-6: WBPaper00006471
- htz-1: WBPaper00032180
- hyl-2 (Ceramide synthase hyl-2): WBPaper00033113
- icd-1: WBPaper00006037
- ida-1: WBPaper00004518; WBPaper00013484
- ifa-1: WBPaper00006137
- ifa-4: WBPaper00006137
- ifb-1: WBPaper00006137; WBPaper00006428
- ifc-2: WBPaper00005492
- ife-2: WBPaper00029088; WBPaper00036364
- ife-4: WBPaper00024654
- iff-2 (Eukaryotic translation initiation factor 5A-2): WBPaper00005281; WBPaper00006466
- igcm-2
- ina-1: WBPaper00002850; WBPaper00030828
- ing-3: WBPaper00032356
- ins-18: WBPaper00003189; WBPaper00004209; WBPaper00004623; 1 more
- ins-33: WBPaper00026952
- ins-6: WBPaper00004623; WBPaper00038179
- ints-6: WBPaper00028418
- inx-1: WBPaper00034741
- inx-10: WBPaper00005286
- inx-19: WBPaper00029404
- inx-3: WBPaper00005286; WBPaper00005835
- inx-5: WBPaper00005286
- inx-6: WBPaper00005996
- ipgm-1 (2,3-bisphosphoglycerate-independent phosphoglycerate mutase): WBPaper00024424
- ipla-1: WBPaper00031898
- ire-1: WBPaper00024285
- isw-1: WBPaper00027681
- itr-1 (Inositol 1,4,5-trisphosphate receptor itr-1): WBPaper00051453
- itsn-1: WBPaper00031112; WBPaper00031546
- itx-1: WBPaper00037763
- jnk-1: WBPaper00004889
- jud-4: WBPaper00031371
- kal-1: WBPaper00005138; WBPaper00005236
- kat-1: WBPaper00004234; WBPaper00027085
- kgb-1: WBPaper00046151
- kin-19: WBPaper00037838
- kin-2: WBPaper00001250
- kin-20: WBPaper00024931; WBPaper00059048
- kin-23: WBPaper00003205
- kin-29: WBPaper00005098
- kin-30: WBPaper00003205
- kin-32: WBPaper00005281; WBPaper00031545
- klf-1: WBPaper00032071
- klf-3: WBPaper00033136; WBPaper00039810; WBPaper00042349
- klo-1: WBPaper00037943
- klo-2: WBPaper00037943
- klp-15: WBPaper00025098
- klp-16: WBPaper00025098
- klp-18: WBPaper00006197
- klp-3 (Kinesin-like protein;Kinesin-like protein klp-3): WBPaper00002848
- kri-1: WBPaper00027158
- kynu-1: WBPaper00056854
- lad-2: WBPaper00031430
- laf-1: WBPaper00033079
- lag-1: WBPaper00061641
- lag-2: WBPaper00051420
- lam-3: WBPaper00006014
- lars-2 (leucine--tRNA ligase): WBPaper00005281; WBPaper00005659
- lat-1: WBPaper00024348; WBPaper00035406
- lat-2: WBPaper00035406
- lbp-5: WBPaper00039781
- lep-5: WBPaper00056551
- let-19: WBPaper00024228; WBPaper00025050
- let-2: WBPaper00002813
- let-23: WBPaper00003566; WBPaper00038525; WBPaper00059292
- let-363 (Target of rapamycin homolog): WBPaper00005456
- let-60: WBPaper00003049; WBPaper00026926
- let-607: WBPaper00029055; WBPaper00042253
- let-7: WBPaper00026780; WBPaper00032329; WBPaper00041775; 2 more
- let-70: WBPaper00002501
- let-721: WBPaper00035219
- let-765: WBPaper00036029
- let-767: WBPaper00006204; WBPaper00031657
- let-858: WBPaper00060886
- lev-11: WBPaper00004944; WBPaper00005168
- lfe-2: WBPaper00003017
- lgg-2: WBPaper00036347
- lim-8: WBPaper00030924
- lin-11: WBPaper00004906; WBPaper00029055; WBPaper00037946
- lin-12: WBPaper00001180; WBPaper00002277; WBPaper00041920; 1 more
- lin-14: WBPaper00001137; WBPaper00001468; WBPaper00003838; 1 more
- lin-22: WBPaper00053295
- lin-26: WBPaper00002551; WBPaper00006399
- lin-28: WBPaper00005159; WBPaper00050411; WBPaper00061895; 1 more
- lin-29: WBPaper00002521; WBPaper00029055; WBPaper00059516
- lin-3: WBPaper00006370; WBPaper00038525; WBPaper00040630; 1 more
- lin-31: WBPaper00003078; WBPaper00029055; WBPaper00041930
- lin-37: WBPaper00028753
- lin-39: WBPaper00001767; WBPaper00027035; WBPaper00029055; 2 more
- lin-4: WBPaper00005825; WBPaper00026854; WBPaper00032329; 3 more
- lin-41 (Protein lin-41): WBPaper00026761; WBPaper00027076; WBPaper00042278
- lin-42: WBPaper00003729; WBPaper00006412
- lin-44: WBPaper00028436; WBPaper00030926; WBPaper00058926
- lin-49: WBPaper00003938
- lin-54: WBPaper00027683; WBPaper00028753
- lin-56 (Protein lin-56): WBPaper00037906
- lin-59: WBPaper00003938
- lin-61: WBPaper00029251
- lis-1: WBPaper00004895
- lit-1: WBPaper00024491
- lnp-1: WBPaper00031526
- lon-1: WBPaper00005152; WBPaper00005325
- lon-2: WBPaper00029002
- lon-3: WBPaper00005272; WBPaper00005680
- lon-8: WBPaper00029198
- lpr-1 (Lipocalin domain-containing protein;Lipocln_cytosolic_FA-bd_dom domain-containing protein): WBPaper00032973
- lpr-5: WBPaper00026629
- lron-1: WBPaper00040470
- lrp-1: WBPaper00003399
- lsy-2: WBPaper00027031; WBPaper00029055
- lsy-22: WBPaper00036225
- lsy-6: WBPaper00041778
- ltd-1: WBPaper00005281; WBPaper00005491
- mab-10: WBPaper00040121
- mab-5: WBPaper00001106; WBPaper00029055; WBPaper00053295
- mab-7: WBPaper00031131
- maco-1: WBPaper00038258
- madd-2: WBPaper00036484
- madd-4 (Protein madd-4): WBPaper00040335
- magi-1: WBPaper00032939
- mau-2: WBPaper00024594
- max-2: WBPaper00028729
- mbk-1: WBPaper00005756
- mbl-1: WBPaper00032367
- mboa-7 (Membrane-bound acylglycerophosphatidylinositol O-acyltransferase mboa-7): WBPaper00031342
- mca-3: WBPaper00029172
- mce-1: WBPaper00025019
- mcm-7: WBPaper00062527
- mcp-1: WBPaper00038353
- mct-4
- mdf-2: WBPaper00003830
- mdl-1: WBPaper00003190; WBPaper00029055
- mdt-15: WBPaper00027365
- mec-15: WBPaper00035070
- mec-8: WBPaper00005568
- mef-2: WBPaper00004244
- mel-28: WBPaper00028456
- mel-46: WBPaper00034647
- mep-1: WBPaper00005338; WBPaper00029055
- mes-4: WBPaper00005301
- metl-13: WBPaper00024333
- mfb-1: WBPaper00024548
- mif-1: WBPaper00005003
- mif-2: WBPaper00005003
- mif-3: WBPaper00005003
- mig-13: WBPaper00037965; WBPaper00051453
- mig-14: WBPaper00031356
- mig-15: WBPaper00005218
- mig-22: WBPaper00024879
- mig-32: WBPaper00032908
- mig-38: WBPaper00041230
- mig-5: WBPaper00028396
- mig-6: WBPaper00037071
- mir-1: WBPaper00004927; WBPaper00005825; WBPaper00032329
- mir-124: WBPaper00005825; WBPaper00035973; WBPaper00042278
- mir-228: WBPaper00005825; WBPaper00005932; WBPaper00032329; 1 more
- mir-229: WBPaper00005825; WBPaper00005879; WBPaper00042278
- mir-236: WBPaper00005825; WBPaper00005932; WBPaper00032329; 1 more
- mir-237: WBPaper00032329; WBPaper00042278; WBPaper00026854
- mir-238: WBPaper00005825; WBPaper00005879; WBPaper00032329; 1 more
- mir-241: WBPaper00026780; WBPaper00026781; WBPaper00026854; 3 more
- mir-249 (ncRNA): WBPaper00032927; WBPaper00042131; WBPaper00042278
- mir-34: WBPaper00004927; WBPaper00005825; WBPaper00042278
- mir-42: WBPaper00004927; WBPaper00005825; WBPaper00032188; 2 more
- mir-43: WBPaper00004927; WBPaper00005825; WBPaper00032188
- mir-44: WBPaper00004927; WBPaper00005825; WBPaper00032188; 2 more
- mir-45 (ncRNA): WBPaper00004927; WBPaper00005825; WBPaper00032329
- mir-48: WBPaper00026780; WBPaper00026854; WBPaper00032329; 1 more
- mir-51: WBPaper00005825; WBPaper00032329; WBPaper00036127; 1 more
- mir-52 (ncRNA): WBPaper00004927; WBPaper00004928; WBPaper00005825; 1 more
- mir-53 (ncRNA): WBPaper00005825; WBPaper00032329; WBPaper00036127
- mir-54: WBPaper00005825; WBPaper00032329; WBPaper00032927; 2 more
- mir-55: WBPaper00005825; WBPaper00032927; WBPaper00036127; 1 more
- mir-56: WBPaper00005825; WBPaper00032329; WBPaper00032927; 2 more
- mir-57: WBPaper00005825; WBPaper00032329; WBPaper00037133; 1 more
- mir-60: WBPaper00004928; WBPaper00005825; WBPaper00032329; 1 more
- mir-71: WBPaper00005825; WBPaper00032329; WBPaper00040961; 1 more
- mir-80: WBPaper00004928; WBPaper00005825; WBPaper00032329; 1 more
- mir-84: WBPaper00025025; WBPaper00026780; WBPaper00026854; 4 more
- misc-1: WBPaper00038273
- mlt-7: WBPaper00033104
- mml-1: WBPaper00031002
- mog-2: WBPaper00038354
- mog-3: WBPaper00036278
- mom-2: WBPaper00028436; WBPaper00038522
- mrg-1: WBPaper00005292; WBPaper00028985
- mrp-1 (ABC-type glutathione-S-conjugate transporter): WBPaper00002619
- mrp-4: WBPaper00028447
- msra-1 (peptide-methionine (S)-S-oxide reductase): WBPaper00035203
- mtd-1: WBPaper00005559
- mtm-1: WBPaper00035284; WBPaper00038317
- mtm-3: WBPaper00031664
- mua-6: WBPaper00005492; WBPaper00006210
- mxl-1: WBPaper00003190
- mxl-2: WBPaper00031002
- myo-1: WBPaper00001014
- myo-2: WBPaper00001014
- myrf-1 (Myelin regulatory factor homolog 1, N-terminal): WBPaper00051143
- nab-1: WBPaper00028874
- nac-1: WBPaper00005726
- nac-2: WBPaper00006504
- nac-3: WBPaper00005726
- nas-36: WBPaper00024242
- nas-37: WBPaper00024242; WBPaper00024579; WBPaper00026763
- nas-4: WBPaper00006254; WBPaper00029055
- nck-1: WBPaper00038275
- ncr-1: WBPaper00024550
- ncr-2: WBPaper00024550
- nep-1: WBPaper00026731
- nfm-1: WBPaper00005281; WBPaper00024233
- nfya-1: WBPaper00029055; WBPaper00030771
- nfya-2 (Nuclear transcription factor Y subunit nfya-2): WBPaper00030771
- nfyb-1: WBPaper00030771
- nfyc-1: WBPaper00029055; WBPaper00030771
- nhr-2: WBPaper00002779
- nhr-206: WBPaper00029055; WBPaper00036257
